Set: PPM1B
Species: Homo sapiens
Database: Harmonizome dataset DEPOD Substrates of Phosphatases
Description: protein phosphatase, Mg2+/Mn2+ dependent, 1B. The protein encoded by this gene is a member of the PP2C family of Ser/Thr protein phosphatases. PP2C family members are known to be negative regulators of cell stress response pathways. This phosphatase has been shown to dephosphorylate cyclin-dependent kinases (CDKs), and thus may be involved in cell cycle control. Overexpression of this phosphatase is reported to cause cell-growth arrest or cell death. Alternative splicing results in multiple transcript variants encoding different isoforms. Additional transcript variants have been described, but currently do not represent full-length sequences. [provided by RefSeq, Jul 2008] (NCBI Entrez Gene Database, 5495)
Link: http://www.koehn.embl.de/depod/showp.php?gene=PPM1B
Set type: phosphatase
Association: substrate-phosphatase associations from curation of literature and protein informatics databases
Measurement: association by data aggregation

Genes (9):
- CETN1 (centrin 1)
- CDK2 (cyclin dependent kinase 2)
- CDK6 (cyclin dependent kinase 6)
- IKBKB (inhibitor of nuclear factor kappa B kinase subunit beta)
- MAP3K7 (mitogen-activated protein kinase kinase kinase 7)
- MSN (moesin)
- CETN2 (centrin 2)
- BAD (BCL2 associated agonist of cell death)
- CDK9 (cyclin dependent kinase 9)
